Organism: Homo sapiens
Source: miEAA, NPInter mature

microRNAs (5):
- hsa-miR-106a-3p
- hsa-miR-146a-3p
- hsa-miR-146b-5p
- hsa-miR-219a-5p
- hsa-miR-7153-5p

microRNA set: RP11-875O11.3
